ubiquitin protein ligase binding (GO:0031625)
Caenorhabditis elegans, WormEnrichr library Coexpression Predicted GO Molecular Function 2018

Set type: genes predicted for the term from their co-expression with genes already linked to it

Genes (141):
dut-1, F56F11.4, rpt-5, ZK524.4, gna-2, hpr-17, gld-3, lex-1, mre-11, cdc-25.1, pold-1, zen-4, cas-2, zipt-11, hop-1, zipt-2.4, bath-42, pbs-7, samp-1, snpc-1.2, F44B9.8, zyg-11, dvc-1, cdc-7, cup-5,
pbs-2, wee-1.3, ari-1.4, puf-6, tsp-12, atx-3, mes-1, dscc-1, edc-3, cyb-2.2, cyb-2.1, ufd-3, air-1, prmt-9, F52B5.2, imb-2, npp-10, nse-1, let-92, mex-5, cpna-3, ergo-1, cku-70, drp-1, usp28,
aos-1, mex-6, F55A11.4, oma-2, F40F8.11, cdk-1, ima-1, tim-1, lag-1, puf-7, rpt-4, npp-19, rpb-3, mut-7, nish-1, rars-2, pgap-1, ima-2, uba-1, ooc-3, pak-2, rcor-1, rpt-1, tdpt-1, usp-46,
pos-1, mei-1, rga-3, npp-14, act-2, spn-4, hira-1, sur-6, rad-23, wdr-4, cyb-3, gtf-2E1, fem-2, wago-1, ran-1, tbc-2, srgp-1, tbp-1, marc-3, paa-1, eif-2A, kin-4, rpn-13, mcm-10, T16G12.6,
ubc-9, sup-17, patr-1, tbg-1, akt-1, pash-1, ubc-25, sel-10, eri-1, zipt-7.1, cpb-3, inx-22, daf-18, pcn-1, rad-51, tba-1, him-18, ehbp-1, lin-54, C55B6.1, aka-1, xpo-2, bath-41, pig-1, zyg-12,
pie-1, pigv-1, inx-14, fsn-1, pgs-1, glh-3, cyy-1, drsh-1, plk-1, C01G5.5, mop-25.3, W04B5.5, glp-1, mex-1, ensa-1, slfl-5
